MYOD1 (myogenic differentiation 1)
Homo sapiens, TransmiR v3, ChIP-seq

Level 1: binding at a predicted promoter (447):
hsa-mir-6813, hsa-mir-16-1, hsa-mir-1286, hsa-mir-5589, hsa-mir-3155a, hsa-mir-15a, hsa-mir-99b, hsa-mir-5692c-2, hsa-mir-6724-1, hsa-mir-568, hsa-mir-3132, hsa-mir-4645, hsa-mir-12118, hsa-mir-4490, hsa-mir-4530, hsa-mir-4759, hsa-mir-656, hsa-mir-3664, hsa-mir-6835, hsa-mir-4797, hsa-mir-4506, hsa-mir-326, hsa-mir-429, hsa-mir-4466, hsa-mir-4699,
hsa-mir-6716, hsa-mir-3174, hsa-mir-298, hsa-mir-2116, hsa-mir-450a-2, hsa-mir-410, hsa-mir-760, hsa-mir-6508, hsa-mir-4511, hsa-mir-6499, hsa-mir-548ag-2, hsa-mir-6724-4, hsa-mir-4269, hsa-mir-3158-2, hsa-mir-3973, hsa-mir-7846, hsa-mir-30e, hsa-mir-6506, hsa-mir-5580, hsa-mir-22, hsa-mir-30b, hsa-mir-6821, hsa-mir-1255b-2, hsa-mir-4285, hsa-mir-4706,
hsa-mir-7113, hsa-mir-378h, hsa-mir-10397, hsa-mir-8073, hsa-mir-10398, hsa-mir-3529, hsa-mir-3934, hsa-mir-548u, hsa-mir-8085, hsa-mir-4301, hsa-mir-1204, hsa-mir-181d, hsa-let-7a-1, hsa-mir-6779, hsa-mir-4726, hsa-mir-3972, hsa-mir-4669, hsa-mir-5700, hsa-mir-183, hsa-mir-338, hsa-mir-623, hsa-mir-27a, hsa-mir-548o, hsa-mir-7855, hsa-mir-1205,
hsa-mir-1296, hsa-mir-151a, hsa-mir-486-1, hsa-mir-369, hsa-mir-548aq, hsa-mir-4309, hsa-mir-3195, hsa-mir-9-2, hsa-mir-4793, hsa-mir-1289-1, hsa-mir-1301, hsa-mir-4687, hsa-mir-3137, hsa-mir-1284, hsa-mir-9898, hsa-mir-6730, hsa-mir-3202-1, hsa-mir-4756, hsa-mir-8077, hsa-mir-5681a, hsa-mir-130b, hsa-mir-7515, hsa-mir-6829, hsa-mir-3176, hsa-mir-4293,
hsa-mir-3150a, hsa-mir-5690, hsa-mir-549a, hsa-mir-33b, hsa-mir-3689c, hsa-mir-648, hsa-mir-4757, hsa-mir-6513, hsa-mir-3180-2, hsa-mir-548v, hsa-mir-12136, hsa-mir-96, hsa-mir-3188, hsa-mir-548bb, hsa-mir-1233-1, hsa-mir-5194, hsa-mir-6500, hsa-mir-182, hsa-mir-3606, hsa-mir-4322, hsa-mir-6809, hsa-mir-6798, hsa-mir-4508, hsa-mir-301b, hsa-mir-8058,
hsa-mir-3615, hsa-mir-616, hsa-mir-3179-2, hsa-mir-3074, hsa-mir-1184-1, hsa-mir-3689a, hsa-mir-125b-1, hsa-mir-657, hsa-mir-340, hsa-mir-548h-2, hsa-mir-3689b, hsa-mir-548h-5, hsa-mir-4314, hsa-mir-4751, hsa-mir-4644, hsa-mir-2355, hsa-mir-3667, hsa-mir-1244-4, hsa-mir-6826, hsa-mir-4505, hsa-let-7f-2, hsa-mir-6763, hsa-mir-4452, hsa-mir-492, hsa-mir-5583-2,
hsa-mir-12119, hsa-mir-3122, hsa-mir-4635, hsa-mir-4648, hsa-mir-10396a, hsa-mir-922, hsa-mir-490, hsa-mir-1234, hsa-mir-450a-1, hsa-mir-12115, hsa-mir-2115, hsa-mir-548ac, hsa-mir-128-1, hsa-mir-6811, hsa-mir-4465, hsa-mir-10396b, hsa-mir-12128, hsa-mir-4290, hsa-mir-101-2, hsa-mir-10527, hsa-mir-125a, hsa-mir-4308, hsa-mir-4479, hsa-mir-5571, hsa-mir-4455,
hsa-mir-6744, hsa-mir-4649, hsa-mir-30c-1, hsa-mir-10392, hsa-mir-3925, hsa-mir-6126, hsa-mir-12114, hsa-mir-4536-2, hsa-mir-1587, hsa-mir-384, hsa-mir-3689f, hsa-mir-4513, hsa-mir-3619, hsa-mir-9986, hsa-mir-4714, hsa-mir-3180-3, hsa-mir-548ap, hsa-mir-4684, hsa-mir-6510, hsa-let-7a-2, hsa-mir-6769a, hsa-mir-181c, hsa-mir-3613, hsa-mir-5089, hsa-mir-4711,
hsa-mir-8062, hsa-mir-9500, hsa-mir-6777, hsa-mir-202, hsa-mir-6757, hsa-mir-4492, hsa-mir-4691, hsa-mir-10525, hsa-mir-23a, hsa-mir-4421, hsa-mir-4316, hsa-mir-10394, hsa-mir-2392, hsa-mir-200a, hsa-mir-130a, hsa-mir-3065, hsa-mir-5688, hsa-mir-1913, hsa-mir-5002, hsa-mir-6081, hsa-mir-548s, hsa-mir-6511a-2, hsa-mir-6071, hsa-mir-6516, hsa-mir-342,
hsa-mir-5684, hsa-mir-6743, hsa-mir-6736, hsa-mir-6080, hsa-mir-4435-1, hsa-mir-4536-1, hsa-mir-4763, hsa-mir-4999, hsa-mir-324, hsa-mir-762, hsa-mir-4496, hsa-mir-6822, hsa-mir-3190, hsa-mir-27b, hsa-mir-5093, hsa-mir-541, hsa-mir-3117, hsa-mir-1304, hsa-mir-676, hsa-mir-4633, hsa-mir-483, hsa-mir-3609, hsa-mir-3621, hsa-mir-3919, hsa-mir-1250,
hsa-mir-564, hsa-mir-629, hsa-mir-580, hsa-mir-4743, hsa-mir-1302-3, hsa-mir-6738, hsa-mir-3150b, hsa-mir-4521, hsa-mir-6719, hsa-mir-1245a, hsa-mir-26b, hsa-mir-1184-3, hsa-mir-135b, hsa-mir-625, hsa-mir-3178, hsa-mir-450b, hsa-mir-1287, hsa-mir-5699, hsa-mir-548f-4, hsa-mir-6083, hsa-let-7f-1, hsa-mir-561, hsa-mir-12127, hsa-let-7i, hsa-mir-4655,
hsa-mir-6724-2, hsa-mir-6786, hsa-mir-3128, hsa-mir-5682, hsa-mir-6863, hsa-mir-12120, hsa-mir-6868, hsa-mir-3198-2, hsa-mir-5587, hsa-mir-6771, hsa-mir-4297, hsa-mir-942, hsa-mir-649, hsa-mir-6819, hsa-mir-3938, hsa-mir-6089-1, hsa-mir-6772, hsa-mir-7847, hsa-mir-378d-2, hsa-mir-3913-2, hsa-mir-924, hsa-mir-424, hsa-mir-8087, hsa-mir-3915, hsa-mir-3689e,
hsa-mir-5011, hsa-mir-4263, hsa-mir-1207, hsa-mir-6165, hsa-mir-3689d-1, hsa-mir-3125, hsa-mir-3193, hsa-mir-100, hsa-mir-6845, hsa-let-7b, hsa-mir-3159, hsa-mir-98, hsa-mir-3913-1, hsa-mir-10401, hsa-mir-8053, hsa-mir-24-1, hsa-mir-6785, hsa-mir-4676, hsa-mir-548n, hsa-mir-103a-2, hsa-mir-6717, hsa-mir-4464, hsa-mir-504, hsa-mir-6724-3, hsa-mir-6753,
hsa-mir-1246, hsa-mir-4486, hsa-mir-3182, hsa-mir-4296, hsa-mir-6880, hsa-mir-548aw, hsa-mir-3652, hsa-mir-4488, hsa-mir-4531, hsa-mir-4796, hsa-let-7a-3, hsa-mir-3179-3, hsa-mir-4678, hsa-mir-6068, hsa-mir-3155b, hsa-mir-1233-2, hsa-mir-8065, hsa-mir-1184-2, hsa-mir-3154, hsa-mir-770, hsa-mir-412, hsa-mir-4270, hsa-mir-3648-1, hsa-mir-558, hsa-mir-2276,
hsa-mir-4672, hsa-mir-6737, hsa-mir-4761, hsa-mir-606, hsa-mir-4478, hsa-mir-4733, hsa-mir-4268, hsa-mir-4420, hsa-mir-575, hsa-mir-4740, hsa-mir-3189, hsa-mir-4291, hsa-mir-23b, hsa-mir-711, hsa-mir-3665, hsa-mir-3160-1, hsa-mir-199b, hsa-mir-3149, hsa-mir-7973-2, hsa-mir-6859-2, hsa-mir-449c, hsa-mir-4754, hsa-mir-551b, hsa-mir-4780, hsa-mir-296,
hsa-mir-5691, hsa-mir-4710, hsa-mir-12117, hsa-mir-149, hsa-mir-611, hsa-mir-4306, hsa-mir-3183, hsa-mir-1229, hsa-mir-6843, hsa-mir-138-1, hsa-mir-4734, hsa-mir-6770-2, hsa-mir-377, hsa-mir-602, hsa-mir-9851, hsa-mir-6747, hsa-mir-4674, hsa-mir-4632, hsa-mir-6529, hsa-mir-574, hsa-mir-200b, hsa-mir-3605, hsa-mir-6735, hsa-mir-4664, hsa-mir-548f-5,
hsa-mir-6846, hsa-mir-3180-1, hsa-mir-30d, hsa-mir-11401, hsa-mir-103a-1, hsa-mir-1302-10, hsa-mir-3679, hsa-let-7d, hsa-mir-6127, hsa-mir-10523, hsa-mir-3689d-2, hsa-mir-8086, hsa-mir-542, hsa-mir-759, hsa-mir-3678, hsa-mir-449a, hsa-mir-550a-2, hsa-mir-32, hsa-mir-1206, hsa-mir-876, hsa-mir-325, hsa-mir-3622a, hsa-mir-3160-2, hsa-mir-567, hsa-mir-3648-2,
hsa-mir-12126, hsa-mir-6132, hsa-mir-3686, hsa-mir-6859-4, hsa-mir-24-2, hsa-mir-449b, hsa-mir-5696, hsa-mir-873, hsa-mir-10526, hsa-mir-409, hsa-mir-661, hsa-mir-4758, hsa-mir-4439, hsa-mir-4666a, hsa-mir-6800, hsa-mir-548e, hsa-mir-6787, hsa-mir-9899, hsa-mir-4299, hsa-let-7e, hsa-mir-503, hsa-mir-7704

Level 2: binding at a promoter supported by high-throughput data (229):
hsa-mir-4315-2, hsa-mir-600, hsa-mir-554, hsa-mir-7844, hsa-mir-4668, hsa-let-7c, hsa-mir-4673, hsa-mir-6802, hsa-mir-6133, hsa-mir-3179-4, hsa-mir-6791, hsa-mir-6869, hsa-mir-628, hsa-mir-7109, hsa-mir-6849, hsa-mir-598, hsa-mir-191, hsa-mir-576, hsa-mir-1273h, hsa-mir-6515, hsa-mir-1236, hsa-mir-3146, hsa-mir-1539, hsa-mir-374b, hsa-mir-4677,
hsa-mir-5003, hsa-mir-6758, hsa-mir-3692, hsa-mir-4315-1, hsa-mir-6874, hsa-mir-4779, hsa-mir-1243, hsa-mir-320a, hsa-mir-5006, hsa-mir-1181, hsa-mir-6770-1, hsa-mir-33a, hsa-mir-133a-2, hsa-mir-6840, hsa-mir-938, hsa-mir-590, hsa-mir-8082, hsa-mir-3917, hsa-mir-128-2, hsa-mir-3140, hsa-mir-3653, hsa-mir-339, hsa-mir-6790, hsa-mir-3170, hsa-mir-4485,
hsa-mir-548f-1, hsa-mir-4786, hsa-mir-6770-3, hsa-mir-550a-1, hsa-mir-6804, hsa-mir-545, hsa-mir-335, hsa-mir-4295, hsa-mir-208b, hsa-mir-6803, hsa-mir-210, hsa-mir-181b-2, hsa-mir-708, hsa-mir-2278, hsa-mir-4448, hsa-mir-8066, hsa-mir-125b-2, hsa-mir-1200, hsa-mir-6762, hsa-mir-4434, hsa-mir-199a-2, hsa-mir-214, hsa-mir-6751, hsa-mir-6854, hsa-mir-3177,
hsa-mir-6824, hsa-mir-3610, hsa-mir-1307, hsa-mir-6070, hsa-mir-1180, hsa-mir-345, hsa-mir-940, hsa-mir-548f-2, hsa-mir-6797, hsa-mir-6125, hsa-mir-4698, hsa-mir-2861, hsa-mir-4782, hsa-mir-4640, hsa-mir-7161, hsa-mir-4432, hsa-mir-4451, hsa-mir-588, hsa-mir-6759, hsa-mir-3162, hsa-mir-6793, hsa-mir-1322, hsa-mir-3677, hsa-mir-6888, hsa-mir-556,
hsa-mir-6766, hsa-mir-6746, hsa-mir-6878, hsa-mir-632, hsa-mir-3158-1, hsa-mir-6732, hsa-mir-301a, hsa-mir-3120, hsa-mir-4720, hsa-mir-4799, hsa-mir-6794, hsa-mir-206, hsa-mir-6885, hsa-mir-7110, hsa-mir-4742, hsa-mir-193a, hsa-mir-6844, hsa-mir-630, hsa-mir-5585, hsa-mir-6856, hsa-mir-4453, hsa-mir-6825, hsa-mir-6855, hsa-mir-6778, hsa-mir-1277,
hsa-mir-636, hsa-mir-624, hsa-mir-6889, hsa-mir-4326, hsa-mir-744, hsa-mir-454, hsa-mir-5695, hsa-mir-4323, hsa-mir-1908, hsa-mir-3922, hsa-mir-583, hsa-mir-604, hsa-mir-4642, hsa-mir-3157, hsa-mir-550a-3, hsa-mir-4730, hsa-mir-943, hsa-mir-133b, hsa-mir-4654, hsa-mir-6818, hsa-mir-4748, hsa-mir-133a-1, hsa-mir-4470, hsa-mir-3199-2, hsa-mir-148b,
hsa-mir-4741, hsa-mir-548ax, hsa-mir-6837, hsa-mir-4651, hsa-mir-4647, hsa-mir-7976, hsa-mir-4744, hsa-mir-5094, hsa-mir-6502, hsa-mir-425, hsa-mir-4725, hsa-mir-1-1, hsa-mir-4688, hsa-mir-5009, hsa-mir-3654, hsa-mir-582, hsa-mir-614, hsa-mir-6124, hsa-mir-6877, hsa-mir-4482, hsa-mir-6839, hsa-mir-365b, hsa-mir-3657, hsa-mir-3179-1, hsa-mir-4320,
hsa-mir-4500, hsa-mir-1224, hsa-mir-6858, hsa-mir-4287, hsa-mir-4749, hsa-mir-638, hsa-mir-548c, hsa-mir-1266, hsa-mir-4709, hsa-mir-4458, hsa-mir-99a, hsa-mir-1244-1, hsa-mir-3616, hsa-mir-641, hsa-mir-3960, hsa-mir-1292, hsa-mir-761, hsa-mir-603, hsa-mir-4657, hsa-mir-26a-2, hsa-mir-6511a-1, hsa-mir-6073, hsa-mir-1255a, hsa-mir-484, hsa-mir-635,
hsa-mir-7853, hsa-mir-548d-1, hsa-mir-181a-2, hsa-mir-1278, hsa-mir-4721, hsa-mir-5579, hsa-mir-4775, hsa-mir-4727, hsa-mir-939, hsa-mir-6859-3, hsa-mir-421, hsa-mir-6836, hsa-mir-5096, hsa-mir-1293, hsa-mir-4804, hsa-mir-3145, hsa-mir-374a, hsa-mir-4750, hsa-mir-589, hsa-mir-4764, hsa-mir-4747, hsa-mir-1-2, hsa-mir-3680-1, hsa-mir-6505, hsa-mir-6831,
hsa-mir-3163, hsa-mir-5706, hsa-mir-6739, hsa-mir-6879
